Organism: Sus scrofa
Source: Gene Ontology annotations
Aspect: cellular component
Further genes annotated only to more specific terms: 12878
Evidence codes: IDA direct assay

Genes annotated directly (1):
- PLIN2 (perilipin 2): located in, IDA (part of muscle cell; part of semimembranosus muscle) PMID:21420243

GO term: intracellular anatomical structure
A component of a cell contained within (but not including) the plasma membrane. In eukaryotes it includes the nucleus and cytoplasm.
Identifier: GO:0005622
Synonyms: internal to cell; intracellular; protoplasm
Parent terms: is a cellular anatomical structure
Child terms with annotated genes: exosome (RNase complex) (17); cytoplasm (9533); inclusion body (33); proteasome core complex, beta-subunit complex (7); proteasome accessory complex (24); mismatch repair complex (7); methyltransferase complex (89); intracellular organelle (11148)
